Organism: Homo sapiens
Source: Harmonizome dataset GO Biological Process Annotations 2023
Set type: biological process
Association: gene-biological process associations from curated gene annotations
Measurement: association by literature curation

Genes (32):
APOA1, EPHA7, ITGAV, ITGB3, LGR6, LRTM1, LRTM2, NTN1, PDGFA, RHOA, ROBO1, SEMA3A, SEMA3B, SEMA3C, SEMA3D, SEMA3E, SEMA3F, SEMA3G, SEMA4A, SEMA4B, SEMA4C, SEMA4D, SEMA4F, SEMA4G, SEMA6A,
SEMA6B, SEMA6C, SEMA6D, SEMA7A, SLIT1, SLIT2, UNC5C

Gene set: negative chemotaxis
The directed movement of a motile cell or organism towards a lower concentration of a chemical. (Gene Ontology, GO_0050919)
Link: http://amigo.geneontology.org/amigo/term/GO_0050919
